Organism: Homo sapiens
Source: Probes & Drugs

Targets (13):
- ADRA1A (adrenoceptor alpha 1A): biochemical pActivity 9.68
- ADRA1B (adrenoceptor alpha 1B): biochemical pActivity 9.68
- ADRA1D (adrenoceptor alpha 1D): biochemical pActivity 9.68
- ALDH1A1 (aldehyde dehydrogenase 1 family member A1): biochemical pActivity 5.5
- ALOX15 (arachidonate 15-lipoxygenase): biochemical pActivity 5.3
- CYP1A2 (cytochrome P450 family 1 subfamily A member 2): biochemical pActivity 4.4
- CYP3A4 (cytochrome P450 family 3 subfamily A member 4): biochemical pActivity 4.8
- GLA (galactosidase alpha): biochemical pActivity 4.3
- HSD17B10 (hydroxysteroid 17-beta dehydrogenase 10): biochemical pActivity 4.5
- HTR1A (5-hydroxytryptamine receptor 1A): biochemical pActivity 7.3
- KDM4E (lysine demethylase 4E): biochemical pActivity 4.95
- KMT2A (lysine methyltransferase 2A): biochemical pActivity 4.4
- MEN1 (menin 1): biochemical pActivity 4.4

Compound: PD035708
